monoubiquitinated protein deubiquitination
Mus musculus, Gene Ontology annotations

The removal of the ubiquitin group from a monoubiquitinated protein.

Identifier: GO:0035520
Synonyms: monoubiquitinated protein deubiquitinylation; monoubiquitinated protein deubiquitylation
Parent terms: is a protein deubiquitination
Aspect: biological process
Evidence codes: IDA direct assay; IEA electronic annotation; ISO sequence orthology; ISS sequence or structural similarity

Genes annotated directly (5):
- Usp10 (ubiquitin specific peptidase 10): involved in, IEA; ISO
- Usp9x (ubiquitin specific peptidase 9, X chromosome): involved in, ISS; ISO
- Usp7 (ubiquitin specific peptidase 7): acts upstream of or within, ISO PMID:26280536
- Atxn3 (ataxin 3): involved in, IDA PMID:21855799
- Usp47 (ubiquitin specific peptidase 47): involved in, ISS; ISO

Genes annotated directly: involved in, ISS; IEA; ISO (4):
Usp15 Usp16 Bap1 Usp1
